Organism: Homo sapiens
Source: Enrichr library ClinVar 2025
Set type: genes associated with a disease
Resource: https://www.ncbi.nlm.nih.gov/clinvar/

Genes (9):
ACTA1, ASCC1, CACNA1S, CHRNA1, DNM2, MED12, MTM1, RYR1, TTR

Gene set: CENTRONUCLEAR MYOPATHY
